Organism: Mus musculus
Source: miEAA, miRWalk GO mature

microRNAs (1):
- mmu-miR-124-3p

microRNA set: GO0050917 sensory perception of umami taste
